Organism: Mus musculus
Source: Alliance of Genome Resources disease annotations
Evidence codes: IEA electronic annotation

Associated genes (2):
- Bean1 (brain expressed, associated with Nedd4, 1): implicated via orthology, IEA based on BEAN1 (Hsa)
- Tardbp (TAR DNA binding protein): implicated via orthology, IEA based on TARDBP (Hsa), TBPH (Dme)

Disease: spinocerebellar ataxia 31
An autosomal dominant cerebellar ataxia that is characterized by late-onset ataxia, dysarthria and horizontal nystagmus, has material basis in repeat expansion mutation in the BEAN1 gene.
Identifier: DOID:0050980
Synonyms: SCA31; spinocerebellar ataxia, 16q22-linked; spinocerebellar ataxia type 31
Parent terms: is a autosomal dominant cerebellar ataxia
